Organism: Homo sapiens
Source: miEAA, NPInter mature

microRNAs (63):
hsa-miR-103b, hsa-miR-1202, hsa-miR-122-3p, hsa-miR-1233-3p, hsa-miR-1255a, hsa-miR-1255b-5p, hsa-miR-1295a, hsa-miR-130b-3p, hsa-miR-145-3p, hsa-miR-149-3p, hsa-miR-15a-3p, hsa-miR-1972, hsa-miR-200c-3p, hsa-miR-205-3p, hsa-miR-2054, hsa-miR-218-2-3p, hsa-miR-2278, hsa-miR-29b-1-5p, hsa-miR-29b-2-5p, hsa-miR-301a-3p, hsa-miR-301b-3p, hsa-miR-3120-3p, hsa-miR-3154, hsa-miR-3163, hsa-miR-3165,
hsa-miR-3194-5p, hsa-miR-3199, hsa-miR-32-3p, hsa-miR-330-3p, hsa-miR-335-3p, hsa-miR-34b-3p, hsa-miR-361-3p, hsa-miR-365a-3p, hsa-miR-374a-3p, hsa-miR-379-3p, hsa-miR-380-3p, hsa-miR-411-3p, hsa-miR-4257, hsa-miR-4291, hsa-miR-4294, hsa-miR-4302, hsa-miR-485-3p, hsa-miR-490-3p, hsa-miR-508-3p, hsa-miR-532-3p, hsa-miR-542-3p, hsa-miR-545-3p, hsa-miR-548p, hsa-miR-550a-3p, hsa-miR-575,
hsa-miR-579-3p, hsa-miR-584-5p, hsa-miR-590-3p, hsa-miR-595, hsa-miR-597-5p, hsa-miR-627-5p, hsa-miR-643, hsa-miR-759, hsa-miR-766-3p, hsa-miR-922, hsa-miR-924, hsa-miR-93-3p, hsa-miR-96-3p

microRNA set: EIF2AK1
